PHKG2 (phosphorylase kinase catalytic subunit gamma 2)
Homo sapiens, KEA3, ARCHS4.coexp library

Content: genes co-expressed with the kinase across public RNA-seq samples

Co-expressed genes (300):
AACS, ABHD1, ABHD11, ACAP1, ACSF3, ADGRD2, AGBL2, ALKBH6, AMD1P4, ANKRD13D, ANKS3, AP1G2, AP4S1, APBA3, ARHGAP9, ARHGDIB, ARHGEF39, ARRDC1, ARSG, ASPSCR1, ATAD3B, ATP1A4, BCAP31, BCAS4, BCL2L14,
BRICD5, C5AR2, CA5A, CABLES2, CARD14, CATIP, CATSPERG, CCDC107, CCDC200, CCDC27, CCDC57, CCDC88B, CCS, CDK10, CDK5RAP3, CEP164P1, CFAP221, CFAP74, CFAP92, CHCHD5, CHST12, CHST6, CIAO3, CIB1, CINP,
CLCN2, CLN3, CMTM7, CNPY2, COMMD4, COQ4, CORO7, CPT1C, CROCCP2, CYBA, CYP27C1, DECR2, DEGS2, DMC1, DNAJC4, E2F2, ECH1, EEF1D, EME2, EP400P1, FAAP24, FAM153CP, FAM221A, FBXL8, FBXO24,
FBXW10, FCHO1, FER1L5, FRMD1, GABARAP, GATD1, GET4, GMFG, GNPTG, GPN2, GSG1, GTF2IP7, GTF2IRD2, HAUS5, HCAR1, HEMK1, HEXD, HIGD2A, HINFP, HMGB1P23, HSH2D, IGHD1-1, IGHD1-14, IGHD1-20, IGHD1-26,
IGHD1-7, IGHD1OR15-1A, IGHD1OR15-1B, IGHD2-21, IGHD3OR15-3A, IGHD3OR15-3B, IGHD4-11, IGHD4-17, IGHD4-23, IGHD4-4, IGHD4OR15-4A, IGHD4OR15-4B, IGHD5-12, IGHD5-18, IGHD5-24, IGHD5-5, IGHD5OR15-5A, IGHD5OR15-5B, IGHD6-13, IGHD6-19, IGHD6-25, IGHD6-6, IGHD7-27, IGHV1OR16-2, IGHVIII-22-2,
IL12RB1, INGX, IQANK1, ISG20L2, IZUMO2, JMJD8, JOSD2, KCTD19, KIR3DX1, KLHDC4, KRTAP13-5P, KRTAP5-14P, LAIR1, LAMTOR4, LAT2, LBHD1, LILRA2, LIMD2, LINC02210, LRRC36, LRTOMT, LSM7, LY6G5B, MAN2C1, MCMDC2,
MCRIP2, MDS2, MOGAT3, MORN3, MPLKIP, MPND, MRI1, MRPL55, MRPS17P1, MSH5, MTFMT, MTG1, MYCBPAP, MYO15A, NAB2, NAPRT, NEIL1, NLRP12, NME6, NMTRS-TGA3-1, NOL12, NRF1, NUBP2, NUDT22, NUGGC,
OAZ3, OLA1P3, OPA3, ORAI2, P2RX5-TAX1BP3, P2RY11, PDCD6IPP2, PDE4C, PDZD7, PHYKPL, PKD1L2, PLA2G6, PLEKHM1P1, POLD4, POLN, POLR2J, POLR2J3, POLR3K, PRAM1, PRM2, PROSER3, PRSS27, PSMB10, PTCD1, PUS1,
PXMP4, QTGAL, RAB4B, RABL2B, RAD51C, RAD9A, RASGRP4, RDH13, RHBDF2, RHBG, RHOT2, RMND5B, RPL36P1, RPUSD3, RSPH10B, RSPH10B2, SCAND1, SCAND2P, SCLY, SFXN2, SH2D3A, SIVA1, SLC11A1, SLC12A9, SLC24A4,
SLC25A1P5, SLC71A3P, SLX1A, SLX1B, SMIM31, SNRNP200, SPACA6, SPDYE21, SPIRE2, SPNS1, SPRYD4, SPSB3, STAG3L2, STAG3L3, STAP2, STPG1, SULT1A3, SWSAP1, SYCE1L, SYNE4, SYNGR2, SYTL1, TCF23, TCF25, TECR,
TKFC, TLCD2, TMC4, TMC7, TMEM134, TMEM175, TMEM191C, TMEM266, TMEM52B, TPGS1, TPTE2P2, TRABD, TRAPPC5, TRBD1, TRDD1, TRDD2, TRDD3, TRIM60P10Y, TRIM73, TSEN54, TSLIG3C, TSPAN10, TSPY16P, TSPY21P, TSSK2,
TTLL3, TTLL6, TUBG2, U2AF1L4, UBE2L6, UBQLN3, UQCC3, USHBP1, VRK3, WASH6P, WDR73, ZBTB8A, ZBTB8B, ZDHHC19, ZDHHC24, ZNF276, ZNF385C, ZNF554, ZNF556, ZNF665, ZNF687, ZNF70, ZNF713, ZNF774, ZNF785
